# retinoschisis

Organism: Xenopus laevis
Source: Alliance of Genome Resources disease annotations
Evidence codes: IEA electronic annotation

A vitreoretinal dystrophy characterized by splitting of the neuroretinal layers. It occurs in two forms: degenerative retinoschisis and X chromosome-linked juvenile retinoschisis.

Associated genes (4):
- rs1.L (retinoschisin 1 L homeolog): implicated via orthology, IEA based on RS1 (Hsa)
- rs1.S (retinoschisin 1 S homeolog): implicated via orthology, IEA based on RS1 (Hsa)
- tyr.L (tyrosinase L homeolog): implicated via orthology, IEA based on TYR (Hsa)
- tyr.S (tyrosinase S homeolog): implicated via orthology, IEA based on TYR (Hsa)

Identifier: DOID:8465
Synonyms: degenerative retinoschisis; juvenile retinoschisis; retinoschises; RS
Parent terms: is a retinal degeneration
Child terms with annotated genes: X-linked juvenile retinoschisis 1 (2)
